Gene set: Pseudomyogenic (Epithelioid Sarcoma-Like) Hemangioendothelioma
Species: Homo sapiens
Database: Harmonizome dataset DisGeNET Gene-Disease Associations
Link: https://www.disgenet.org/browser/0/1/0/C3840252
Set type: disease
Association: gene-disease associations curated from genetic association studies
Measurement: genetic association by data aggregation from genome-wide association and other genetic association studies

Genes (11):
ACTB CD34 FLT1 FOS FOSB MTOR PDGFRA PECAM1 SERPINE1 SMN1 SMN2
